# SS18

Organism: Homo sapiens
Source: miEAA, NPInter precursor

microRNAs (3):
- hsa-mir-150
- hsa-mir-222
- hsa-mir-411
